GOBP_CELL_DEATH
Homo sapiens, MSigDB 2026.2.Hs, GO biological process

cell death

Exact source: GO:0008219

Members (1708):
MEF2C, DAD1, NPTX1, MAGEH1, SEMA4D, NACC2, FOSL2, IL1B, WWOX, IGF2R, CLU, ESPL1, PIM2, CDK11A, MOAP1, CDK11B, CFLAR, APP, EIF5A, AR, BAX, NEUROD1, TMBIM1, PHIP, CAAP1,
RTN4, NPY5R, MIR451A, ATP13A2, TAX1BP1, CSRNP1, ACSL5, RAPGEF2, FOXE3, HIGD1A, TRAF6, CYFIP2, ARRB1, MYCNOS, PJVK, CASP6, AVP, RNF130, RASSF2, TAF6, KLF11, GAL, NKG7, MFN2, BRAT1,
BAK1, ARMCX5-GPRASP2, CCR5, ATG3, MLKL, TRADD, TRIM35, MICAL1, MIR4516, API5, UBQLN1, TNFRSF21, PMAIP1, PPIF, AKR1C3, TAOK2, REST, ATF6, HSPB6, MIR125A, GMEB1, ALDH7A1, NRBP2, NOD1, PAX7,
BECN1, CREB1, DDIAS, TMEM117, DDIT3, FANK1, ATG9B, MAZ, GOLPH3, PIK3CB, EIF2B5, PSMA4, APOE, S100A9, GHRL, NTF3, TNFRSF18, MUC1, LIG4, PTPA, STK11, HAX1, ERCC2, PROK2, BIN1,
CTSD, NTSR1, USP17L4, UACA, MIR222, HTATIP2, DAB2, CAPN2, DAPK2, PKHD1, LGALS13, DOCK1, CAMP, IER3, CARD10, BRD8, IL1A, AKT1S1, CASP8AP2, GSTP1, HMGB1, MYO18A, CDK5R1, CIDEB, RBM25,
AGT, LTA, PMP22, FGF20, RNF34, XKR6, FGA, BNIPL, IL15RA, CD70, DNASE2B, SIRT1, ZNF622, MIR199A1, ERBB3, MIR181B1, PRR7, MAGEA3, RPS3, PRKCA, GRID2, BAG1, HIPK1, IL13RA2, NR3C1,
EIF2AK3, MIR15B, LIPK, CBL, MIR142, DEPTOR, PSMA5, BCL2L10, NCKAP1, MIR361, MIR200B, XAF1, IHH, SRPK2, GGCT, RETREG1, NFATC4, RORC, CCND2, MIR204, HCAR2, PRKAA1, CRIPTO, DAG1, MCM2,
NME2, WNT16, ALOX12, EGR1, ALK, PNMA1, ECSCR, CDIP1, TNFRSF1B, G2E3, UFM1, ANP32A, NOC2L, FOXL2, MAP3K5, TP73, CD274, IFI27L1, BMF, BAD, ACTN1, TLE5, NKX2-5, TIPE1, DDX3X,
PLXND1, CASP3, NOS3, SH3GLB1, CNTF, NRP1, RIPK3, PHB2, EPO, FASTKD2, MIR30E, GDF6, HSPB1, ANGPT1, SOCS3, CFL1, MIR221, IP6K2, BCL10, HSPA8, AHR, IL12B, CGB3, PPP1R15A, ATF3,
PRAMEF26, GML, HPN, MIR182, CARD16, EGR3, GAPDH, PA2G4, FMR1-AS1, PSMD10, TNFAIP8, PDK1, MAL, ZNF830, TPT1, ORMDL3, TARDBP, ATCAY, NGF, USP17L21, EP300, CASP14, AMIGO2, NAA38, TGFBR1,
CIDEC, SMPD1, CAST, KLK5, RASA1, XIAP, CARD8, TFPT, USP18, IRF8, CX3CR1, HSPE1, COMP, BID, ASAH1, CSF1R, GSN, PSMB3, F3, SLC35F6, TIGAR, BLID, ERCC3, UCN, ITCH,
ASCL1, IRF5, PDCD4, RPL26, CCL21, TIMP1, ACTN4, DAB2IP, BLCAP, TENT5B, TNFAIP3, MYBBP1A, FLT4, GAS6, ARHGAP10, TSPO, CRLF1, DNMT1, PRAMEF12, MIR98, AHI1, LRP6, ADAM8, LIPN, MIR195,
KLF4, EPHA2, RUVBL2, MIRLET7B, SHH, RFFL, CAPN10, NEURL1, ANXA4, VNN1, RPS6KA2, SIRT4, SLC7A11, ATG5, GATA4, HMGA2, LCK, TIPE2, SLIT2, BCL2L11, CASP7, UNC13B, KCTD10, PELI1, SEMA6A,
PLA2G1B, ACVR1, PDE3A, NF1, TBX20, LGALS2, PPP2R1B, MIR107, FCMR, MIR29A, SERPINB9, INS, FBXO10, NME5, ZNF385A, ITGA1, WNT1, CHEK2, HPGD, TAF9B, FAIM2, MLST8, BIK, TOMM70, C1QBP,
SIK1, CALR, AGAP2, PRAP1, EMILIN2, LGALS12, MAP4K4, MALT1, CDKN1A, APAF1, ADRA1A, ERO1A, GSDMD, CAV1, MAPK7, MAGI3, HERPUD1, XPNPEP1, TNFRSF10A, ERN2, RHOT1, SPRR2E, PLSCR3, HMGN5, PRKCQ,
SLC7A5, ATAD5, GABARAP, SYK, FLNA, BCAR1, CCNL1, LAMTOR5, CECR2, WNK3, DNASE1L3, TGFB3, SPRY2, SIAH1, TP53BP2, PRKCZ, KLHL20, SNX6, BRAF, CAPN3, KIF14, MPV17L, DLG5, MIR449A, PIP5KL1,
PSMB2, ANP32CP, S100A8, BEX3, TFRC, HDAC2, DNAJA1, ANGPT4, NAIF1, SMAD4, DNAJA3, RBCK1, TMEM109, CSNK2A2, SNW1, PRF1, EDNRA, ENO1, MYD88, PRAMEF5, PIK3R1, NAA35, TEK, IFIT3, KRT10,
TCTN3, SFRP1, MIR19B1, ZFP36L1, FXN, CCL3, BCL2L15, TXNIP, PSMB5, CALHM2, LTBR, MIR137, GRINA, LEP, BNIP1, LCN2, HYOU1, MIR29B1, KATNB1, PRKCI, TRIM24, ACTL6A, MUL1, SERPINB3, PTMS,
PRDX5, CD160, GZMH, SNCAIP, ATF5, BARD1, TRRAP, IL2RA, USP17L15, ZFP36, RARA, IL17A, FASTK, NTF4, TNFRSF6B, MECOM, PITX3, GHSR, JMY, KRT1, BMP5, PRAMEF8, STK24, DDX5, FGG,
CSRNP3, PAEP, PAK4, DPF2, PRODH, TNF, SIAH2, ATM, TNFRSF1A, TRAP1, USP27X, ACER2, EGLN2, NOTCH1, PBLD, AKT3, DNASE2, CASP8, ARNT2, SNAI2, NTRK2, STK25, ATP2A1, TGM1, DUX4,
SOD2, SIRT2, ZNF212, SH3RF3, FBXL7, BIRC7, IL6R, BFAR, RXFP2, IL10, DELE1, BAG4, MNDA, IDO1, TP53BP1, IL12A, PRAMEF17, MRE11, GAS2, PNN, ANP32E, MIR92A1, BDNF, MIR24-1, ANXA5,
SST, DIDO1, PRKDC, PHLDA1, EN2, TIAL1, PRAMEF4, PLA2G3, MIR590, TPT1P8, CTF1, BMP4, ANO6, GLS2, CDK5RAP3, RPS6KB1, KCNB1, HSPA1B, OPTN, ADORA2A, MAPK8IP1, IFNB1, CCNL2, SCIN, NKX3-1,
RFK, NFKBIZ, PSME3, TRIAP1, TNFSF18, CTNNB1, MTCH2, CARD11, RHOT2, RNF144B, BIRC2, IL4, SPI1, ELK1, PIM3, ING4, WFS1, RBM5, CITED1, PHLDA2, CASP9, SFN, IL27RA, LIPM, FOXO1,
PNMA3, PRAMEF7, NCOA1, NIBAN2, ZMYND11, KAT2B, ACVR1B, TP53I3, FAP, RICTOR, FLCN, CNTFR, RSL1D1, STX4, GZMA, ALPK2, PRKN, IRF1, HIF1A, TPD52L1, GPLD1, CD27, PLSCR2, FNIP1, BCLAF1,
G0S2, TXNDC12, FMN2, TNIP2, RAF1, TNFSF10, BMPR2, ADGRG1, ING3, LONRF2, ARAF, RAMP2, CLN3, RPS3A, PRAMEF18, CDKN1B, RPS7, BOK, NAIP, SERPINB2, PF4, SLFN12, KNG1, ITGA4, QARS1,
MIR15A, DPP9, APOH, MIR186, HMGB2, DUSP6, PPP1R13B, RPS6KA3, DAPK1, NHSL2, GNAI2, FSTL1, RHOB, FOXA2, PPIA, LACRT, PSMA6, LAMP2, ACER3, SMAD5, MBTD1, IGF1, STAT3, XBP1, GATA6,
TCHP, MUTYH, APEX1, USP17L20, TRAF5, LMTK1, ANXA1, CLIP3, IL2RB, PPP5C, YEATS4, ALOX15B, SLC27A4, KRAS, PARL, PLCG1, SFRP2, TBX3, SPHK1, SPHK2, MEGF10, PTPN1, CTNNBL1, TIPE3, MERTK,
MTOR, PRAMEF27, KDM1A, APC, BMP2, NUDT2, DNM2, BLOC1S2, CITED2, VEGFB, USP17L10, DAP3, PCGEM1, PTTG1IP, CD44, C3orf38, HIP1, PAK6, LATS1, ZNF304, MAP3K10, BAG5, USP17L18, AKAP12, CUL1,
EGLN1, RNF41, LTK, DHRS2, SLC39A7, ZBP1, PRLR, SMAD3, PTGER3, CYCS, POU3F4, CCL19, TLE1, TGFB2, TSC22D3, CSF2, CXCL12, THBS1, RNF157, LGALS9B, MORF4L2, CASP12, PPM1K, PANO1, USP40,
KDM2B, PRUNE2, PSMA2, RB1, IL7, MAPK8, PPP2R5C, CUL5, P2RX4, CSNK2A1, SC5D, FNIP2, FOXO3, NSG1, NLRP2B, CUL4B, MRGBP, BCL2, NTRK1, TNFRSF12A, MIR27A, MIR200A, IL7R, MIR375, SEPTIN4,
SNAI1, MIR133A1, FIS1, FOXB1, NRG1, NAT8B, USP17L13, PSMB1, MDM4, CD40LG, RUVBL1, BEX2, BNIP2, MAP3K11, TM7SF3, ISL1, XKR7, FZD1, GCLC, GATA2, HSPA5, USP36, ACKR3, PSMA3, VDAC2,
EMP3, HIC1, BIRC5, NME3, DSTYK, KREMEN1, KHDC3L, SLC25A5, GZMM, CIDEA, CARD18, PDE1A, CAMK2A, CARD6, LRP2, FLG, TOX3, TRAF4, PPARGC1A, FAF1, USP17L5, LGALS1, HK2, LGALS9C, PSMA7,
ITGB3, TP53, SLK, IKZF3, MAPKAP1, COL4A3, OPA1, RASSF6, BCL2L13, FZD9, EPC2, ASNS, NOP53, HTRA2, TFAP4, CDSN, PHB1, HTT, PIDD1, NME1, PRAMEF19, GZMB, CASP1, ACLY, PLEKHN1,
BRSK2, PAX3, SH3RF1, HAND2, ARHGEF7, SEMA3E, ATP2A3, MORF4L1, MIR106B, CD28, ARHGEF6, EPHA7, ITGB2, MAPK8IP3, RRP1B, BNIP3L, CTSC, ST8SIA2, BCL2L1, CUL3, TGFBR2, STIL, PRAMEF15, MAPK1, PTMA,
PRKAA2, ITGA6, IRF7, TYRO3, QRICH1, SNCA, IFI16, IRF3, RRP8, SRC, ADNP, GPX4, MGMT, OMA1, CA3, KRT8, NUGGC, EPC1, SOCS2, FOXP1, ASAH2, NCK1, NFE2L2, GLO1, MIR675,
RACK1, ANXA6, TNFSF12, HTRA4, EGFR, FCAR, CASP4, PTGS2, NAE1, MIR223, MIR212, XKR4, CCAR1, VCP, GADD45G, PLK2, GPI, TNFRSF8, JAK3, TRIM32, IL6ST, BRCA1, PSMB7, MIR34A, ITGB1,
PTPRZ1, HMOX1, MIR138-1, CCR7, CD2, FGB, SOD1, TFAP2A, TP53INP1, DYRK3, RNF122, TRIB3, HRG, MIR214, EIF2S1, IL2RG, PPEF1, BTK, ANKRD13C, SMAD6, CD14, GSDMB, PRAMEF6, GPER1, MT3,
C19orf12, FHL2, MTCH1, ENSG00000274276, ITGAV, USP17L8, TAF9, HDAC3, PROC, IER3IP1, FOXA1, TGM2, ATN1, AURKB, GPX1, MIR132, NINJ1, NHERF1, CGB7, ATOX1, SOX4, PRAMEF22, TSC22D1, GRM4, PSEN1,
NOS1, STK17A, POU4F2, PPP1R10, ZNF16, ITPR1, BIRC6, RHBDD1, MIEN1, NPM1, RELT, C8orf17, ARF4, CARM1, DEDD2, MET, FAS, ROBO2, ERCC5, YARS1, ITPK1, MCL1, MIR30B, ACTN2, PAWR,
ARL6IP1, MDM2, HSPD1, TMEM161A, VSTM2L, SERPINE1, ACAA2, ATF4, PIK3CA, NGFR, GREM1, BIRC8, EN1, PTK2B, ATF2, EDNRB, MCU, HSP90B1, CREB3L1, CASP5, SPATA2, APBB1, CXCL10, PLAUR, USP17L24,
PRAMEF33, DUSP1, MAPK8IP2, DDX19A, SMURF2, MIR27B, HDAC1, MYC, PPARD, WT1, NCK2, PERP, YBX3, PLAGL1, VEGFA, LRP8, LCMT1, ZBTB16, EEF1E1, TM2D1, PARP1, TMEM14A, DSG2, TRAF1, DHCR7,
PSMB6, F2R, GCG, PRAMEF1, LRRK2, NSMF, IAPP, EGLN3, ERP29, WNT10B, ETS1, DAXX, NUPR1, MEAF6, HNRNPK, SAP18, USP17L1, DYRK2, BCL2L12, GPRASP3, PAX2, PDPN, BRMS1, RNPS1, ERFE,
SAV1, FEM1B, MAEA, SCN2A, PRKCD, VPS35, CD3G, TMBIM4, YME1L1, MIR101-1, ARHGDIA, PSMC5, PNMA5, AGTR2, RNF186, HTR2B, CD38, RPS6, PLK5, MAGEA4, CAMK2D, MAP2K4, SOX9, ACSL4, SGPL1,
VPS72, TERT, USP28, SP100, KRT2, MIR26B, BBC3, NLRP1, UTP11, MMP2, SIGMAR1, LAPTM5, STK17B, AREL1, SFPQ, GRN, SLC25A27, DCC, CEBPB, MIR145, MARK4, PYCARD, DDRGK1, HGF, PPARG,
ADRB2, SIVA1, TIMM50, IKBKG, IL2, DKKL1, IFIT2, FGFR2, PSMB4, CTH, PDCD10, ICAM1, PRAME, PLK3, DCAF10, CHL1, DDX42, KCNMA1, TNFRSF10B, TNFSF14, PSAT1, MIR28, CHI3L1, ITM2C, USP42,
JAK2, RNF183, SCRT2, SOX10, ENDOG, ADIPOQ, TMC8, ZC3H8, TSLP, PRKD2, MELK, MARCKS, SELENOS, PRAMEF13, MPO, RILPL1, ATG7, PRKCH, SERPINB13, CRYBA1, BCL2A1, PRR5, EIF4G2, DDX20, TSC2,
BAG6, USP17L3, AKAP1, NQO1, INHBA, SIRT5, STYXL1, SRSF6, GHITM, PHLPP1, CDKN2A, PIP, BABAM2, ZNF385B, CARD9, CUL4A, PRKCE, TREM2, EXOG, EP400, CLEC5A, CERS3, AEN, CCL2, CARD17P,
SHC1, DEDD, SQSTM1, DNMT3A, CDK19, ALKBH7, TRIM2, ERBB2, NKX2-6, ADCY10, CCL5, HIP1R, TRAIP, IL22RA1, TNFSF9, TAOK1, ATP5IF1, TMEM102, TRAF3, MAP3K9, CTSH, CBX4, CXCR4, BCL3, NACA,
SP1, FLT3, USP17L11, ID3, COA8, MSH2, S100B, DAPK3, DIABLO, FXR1, UBD, PML, MX1, STAT1, NUP62, ERBB4, BAP1, TMIGD1, FGF2, G6PD, ACIN1, CLCF1, GADD45B, AKR1A1, PAGE4,
DYNAP, DPP8, CYLD, KRIT1, GULP1, EBAG9, PRAMEF11, BNIP3, CPEB4, NDNF, MIR19A, MIR22, PAK2, PLSCR1, AIFM2, ZNF205, MIR140, FBH1, IKBKE, DFFA, RYR2, CARTPT, VDAC1, PRAMEF25, FHIT,
NCKAP1L, MED1, USP17L19, RBX1, MAP2K1, LATS2, IRS2, LAMA1, RTKN, GRK5, RARG, HSPA9, ARG2, IFI27L2, MIR126, OSR1, ADORA1, SIX4, TMEM196, AQP1, GADD45A, LEF1, ST20, NLRP3, EVI2B,
CYP1B1, NDUFA13, PIK3CD, HINT1, MNAT1, AXL, LYPD3, TBX2, HIGD2A, ECT2, TRPM7, PDCD6, PRAMEF9, P2RX7, VHL, ING2, MTDH, POR, FAM162A, LGALS3, AVEN, VTCN1, PNMA2, PHLDA3, GAS1,
AKT2, ZBTB7A, LPAR1, TNFRSF19, RYBP, VPS54, MIR21, FBXO7, TRPC5, ZDHHC3, SPRR1A, ATAD3A, OLFM1, NOX5, PARK7, TUBA1A, AIFM1, TGFB1, LMBR1L, PDE6B, HCLS1, MLLT11, TLR6, PDPK1, SIX1,
GSK3A, PRKCB, GDNF, BACE1, IL27, PAK5, CD24, LALBA, RELA, PRDX3, UCP2, TRIM39, SKP2, FTH1, LARGE1, ARL6IP5, MARCHF7, DDIT4, EI24, TMBIM6, ZNF268, PRELID1, BAG3, KDR, PRKCG,
COLEC11, NET1, PCK2, ANGPTL4, PSMA1, CRIP1, PDCD1, PLEKHO2, GPR35, RET, CEACAM6, DDX41, GRAMD4, LTB, STK26, PGAM5, AMBRA1, ATG9A, SCX, ARHGEF2, GLRX2, HRK, SIX3, MAP3K7, HIPK3,
HCK, PTK2, TIA1, BCL6, CDK5, TP63, ADPRS, CDK1, GATA1, NPC1, GSDME, URI1, SMNDC1, RAD21, USP17L7, CUL2, BCL2L2, RPS27L, FBXL18, PIAS1, MDK, HSPB2, PINK1, ACTN3, APIP,
CRYAB, BTG1, MIR320A, UNG, KANK2, BTG2, GLI3, ZDHHC17, NOD2, MIRLET7F1, SLC9A1, CDH5, HYAL2, USP17L12, HNF1A, POU4F1, PIM1, FBXW7, MAG, SFRP4, YAP1, FFAR4, DDX47, MSX1, MIR1-1,
PI3, THEM4, SELENOK, LILRB1, TNFSF15, TMEM215, USP17L22, CERKL, SUPV3L1, IFI27, RGCC, DNM1L, STUB1, NFKB1, CD74, CASP10, NODAL, CTLA4, USP17L2, MADD, PTH, CIAPIN1, PTRH2, CREB3, KAT5,
MAGED1, NUAK2, EMP1, PRAMEF20, HLA-G, TBX1, HSP90AA1, MIF, GCLM, HTRA1, MMP9, CRYAA, HTR2A, ZNF443, ACTB, NONO, ZFAND6, FADD, ACVR1C, NF2, RRAGC, EDN1, DPF1, PEA15, NOL3,
ABL1, RIPK2, TMEM164, SND1, DAPL1, SPTLC1, PAX8, HOXA5, PPARA, TRAF2, TRAF7, PLK1, WNT5A, PPT1, TMEM238L, TOP2A, EEF2K, MAP2K5, E2F3, DKK1, E2F1, PEPD, IGFBP3, USP17L17, MIR146A,
SH3RF2, NR1H4, NLRC4, MIR23A, PRAMEF10, CD40, PELI3, TNFSF11, CXCR3, DFFB, CRADD, ESR1, TREX1, NR4A2, AKT1, GSK3B, GDF5, RIPK1, TCF7L2, DDR2, PDCD5, SOX8, SON, MSH6, KHDRBS1,
HSPA1A, PRAMEF14, SET, PPEF2, TFAP2B, CHAC1, PTPMT1, MIR17, CDKN2D, IFT57, CEACAM5, IL20RB, TLR4, TJP1, ERN1, SGMS1, PRICKLE1, ANKLE2, TNFRSF9, DDAH2, MYB, MIR495, IFI6, STK3, STPG1,
PRAMEF2, LGMN, ANP32B, HIPK2, MIR20A, XKR9, DICER1, SYVN1, ADRB1, MAP3K20, RPS6KA1, ING5, CAT, RTL10, HS1BP3, PIK3R3, HSPG2, TOP1, MIR16-1, GNRH1, SPG7, SKP1, IFNG, TOPORS, GZMK,
ZPR1, IL31RA, PIAS4, FRZB, CCAR2, UBE2Z, FCGR2B, CTSL, PRMT1, ANKRD1, GATA3, SLC1A1, EMP2, PRDM11, TXNDC5, UBE4B, ADAMTSL4, SRGN, AIFM3, YWHAZ, FATE1, SCRIB, EBF4, FYN, MTNR1B,
IL24, PYCR1, DLL1, IPMK, ZC3H12A, CHD8, EBI3, ANG, MIR103A1, PPID, POU3F3, TNFRSF25, HYPK, LAMP1, OGT, SLC25A1, NPPC, ITGA5, DAP, PKM, SSTR3, KIF1B, IGF1R, RNF152, OPN3,
PDCD2L, AZU1, IL20RA, MIR210, IL6, ARMC10, LYN, FASLG, ADAM17, LGALS16, DNAJC3, DMPK, SEMA5A, DMAP1, CIB1, XKR8, SCG2, JADE1, UBB, PRNP, NOTCH2, USP17L6P, MRPS30, PRDX2, MYDGF,
FIGNL1, AHCYL1, P4HB, KRT18, GSKIP, MIR485, BCL2L14, CLC, IL15, DDB1, PTCRA, BCAP31, LTF, CD3E, PDK2, TP53AIP1, IFNA2, DNAJC10, PTGIS, CLEC7A, DCUN1D3, PRDM9, SMG9, PCSK9, DLC1,
LGALS9, SLIT3, PLA2R1, MIR181C, STK4, TLR3, SLC25A4, FAIM, TMEM219, GRIK2, CX3CL1, CTSB, SPDEF, IL13, SARM1, FZD3, CBS, BMP7, CARD14, FGFR3, GRIA4, ST3GAL1, COPS5, CASP2, DIPK2A,
BIRC3, SFRP5, ELMO1, XRCC4, MIR29C, TNFAIP1, NPR2, UNC5B
